Kinase: ALPK1 (alpha kinase 1)
Species: Homo sapiens
Database: KEA3, prePPI library
Content: binding partners predicted by PrePPI

Interacting proteins (13):
KLHL24, GRB2, TRPM7, HSP90AA1, APP, XPO1, PRKDC, MYC, ALOXE3, YWHAE, FYN, CDK13, HSP90AB1
